Organism: Homo sapiens
Source: Harmonizome dataset GAD Gene-Disease Associations
Set type: disease
Association: gene-disease associations curated from genetic association studies
Measurement: genetic association by data aggregation from genome-wide association and other genetic association studies

Genes (68):
- ABHD5 (abhydrolase domain containing 5, lysophosphatidic acid acyltransferase)
- ADCY8 (adenylate cyclase 8)
- AFF3 (ALF transcription elongation factor 3)
- APBA1 (amyloid beta precursor protein binding family A member 1)
- ARHGAP10 (Rho GTPase activating protein 10)
- ARSB (arylsulfatase B)
- ATG10 (autophagy related 10)
- CDH10 (cadherin 10)
- CDH18 (cadherin 18)
- CDK8 (cyclin dependent kinase 8)
- CNGB3 (cyclic nucleotide gated channel subunit beta 3)
- CNTN4 (contactin 4)
- CSMD1 (CUB and Sushi multiple domains 1)
- CYYR1 (cysteine and tyrosine rich 1)
- DMD (dystrophin)
- EBF2 (EBF transcription factor 2)
- EFNA5 (ephrin A5)
- EGFLAM (EGF like, fibronectin type III and laminin G domains)
- ELMO1 (engulfment and cell motility 1)
- EPS8 (EGFR pathway substrate 8, signaling adaptor)
- FAF1 (Fas associated factor 1)
- FAM76A (family with sequence similarity 76 member A)
- FLT1 (fms related receptor tyrosine kinase 1)
- FMN2 (formin 2)
- FRMPD4 (FERM and PDZ domain containing 4)
- GJA5 (gap junction protein alpha 5)
- KCNIP4 (potassium voltage-gated channel interacting protein 4)
- KCNS3 (potassium voltage-gated channel modifier subfamily S member 3)
- LAMA2 (laminin subunit alpha 2)
- LGR5 (leucine rich repeat containing G protein-coupled receptor 5)
- MDGA2 (MAM domain containing glycosylphosphatidylinositol anchor 2)
- MIR99AHG (mir-99a-let-7c cluster host gene)
- MSRB3 (methionine sulfoxide reductase B3)
- NPAS3 (neuronal PAS domain protein 3)
- OPCML (opioid binding protein/cell adhesion molecule like)
- PBLD (phenazine biosynthesis like protein domain containing)
- PCDH15 (protocadherin related 15)
- PDZRN4 (PDZ domain containing ring finger 4)
- PREX2 (phosphatidylinositol-3,4,5-trisphosphate dependent Rac exchange factor 2)
- PRKAG2 (protein kinase AMP-activated non-catalytic subunit gamma 2)
- PTPRQ (protein tyrosine phosphatase receptor type Q)
- RARB (retinoic acid receptor beta)
- RASSF8 (Ras association domain family member 8)
- ROS1 (ROS proto-oncogene 1, receptor tyrosine kinase)
- RYR2 (ryanodine receptor 2)
- RYR3 (ryanodine receptor 3)
- SCHIP1 (schwannomin interacting protein 1)
- SEMA3C (semaphorin 3C)
- SGCZ (sarcoglycan zeta)
- SHROOM4 (shroom family member 4)
- SLC23A2 (solute carrier family 23 member 2)
- SLC24A3 (solute carrier family 24 member 3)
- SPAG16 (sperm associated antigen 16)
- SPINK14 (serine peptidase inhibitor Kazal type 14 (putative))
- SPOCK3 (SPARC (osteonectin), cwcv and kazal like domains proteoglycan 3)
- SPRN (shadow of prion protein)
- THSD7B (thrombospondin type 1 domain containing 7B)
- TMEM131 (transmembrane protein 131)
- TMEM244 (transmembrane protein 244)
- TMOD2 (tropomodulin 2)
- TMOD3 (tropomodulin 3)
- TNFRSF11B (TNF receptor superfamily member 11b)
- TSPAN5 (tetraspanin 5)
- VAV3 (vav guanine nucleotide exchange factor 3)
- VPS13B (vacuolar protein sorting 13 homolog B)
- WIF1 (Wnt inhibitory factor 1)
- WRN (WRN RecQ like helicase)
- ZC3H12C (zinc finger CCCH-type containing 12C)

Set: exercise test
Controlled physical activity, more strenuous than at rest, which is performed in order to allow assessment of physiological functions, particularly cardiovascular and pulmonary, but also aerobic capacity. Maximal (most intense) exercise is usually required but submaximal exercise is also used. The intensity of exercise is often graded, using criteria such as rate of work done, oxygen consumption, and heart rate. (Experimental Factor Ontology, EFO_0004328)
